GO term: learned vocalization behavior
Species: Sus scrofa
Database: Gene Ontology annotations
Description: A vocalization behavior that is the result of learning.
Identifier: GO:0098583
Parent terms: is a vocalization behavior; is a learned vocalization behavior or vocal learning
Aspect: biological process
Evidence codes: IEA electronic annotation

Genes annotated directly (2):
- TIFAB (TIFA inhibitor): involved in, IEA
- NEUROG1 (neurogenin 1): involved in, IEA
